Organism: Mus musculus
Source: TFLink, small-scale evidence

Targets (3):
- Arnt (aryl hydrocarbon receptor nuclear translocator): inferred by curator [TRRUST]; PMID 29087512, 23567972
- Bik (BCL2-interacting killer): inferred by curator [TRRUST]; PMID 29087512, 19219069
- Per1 (period circadian clock 1): inferred by curator [TRRUST]; PMID 10848603, 29087512

Transcription factor: Dbp (D site albumin promoter binding protein)
